Organism: Homo sapiens
Source: Alliance of Genome Resources disease annotations
Evidence codes: IEA electronic annotation; IEP expression pattern

Associated genes (11):
- IGHE (immunoglobulin heavy constant epsilon): marker, IEP PMID:29404099
- CXCL9 (C-X-C motif chemokine ligand 9): marker, IEP PMID:15956791
- SCGB1A1 (secretoglobin family 1A member 1): marker, IEP PMID:15467329
- CCL2 (C-C motif chemokine ligand 2): marker, IEP PMID:11488333
- IL10 (interleukin 10): marker, IEP PMID:20796249
- ADAM8 (ADAM metallopeptidase domain 8): marker, IEP PMID:19625177
- CXCL10 (C-X-C motif chemokine ligand 10): marker, IEP PMID:15956791
- IL1RN (interleukin 1 receptor antagonist): marker, IEP PMID:24706315
- CCL17 (C-C motif chemokine ligand 17): marker, IEP PMID:11956056
- PTGDR2 (prostaglandin D2 receptor 2): implicated via orthology, IEA based on Ptgdr2 (Rno)
- IL5 (interleukin 5): marker, IEP PMID:12765419; IEP PMID:17597386

Disease: pulmonary eosinophilia
A hypereosinophilic syndrome characterized by the accumulation of eosinophils in the lungs.
Identifier: DOID:9498
Synonyms: eosinophilic pneumonia; pulmonary eosinophilias; simple pulmonary eosinophilia; tropical eosinophilic pneumonia
Parent terms: is a lung disease; is a hypereosinophilic syndrome
